# SHINGLES

Organism: Homo sapiens
Source: Enrichr library GWAS Catalog 2025
Set type: genes mapped to variants associated with a trait
Resource: https://www.ebi.ac.uk/gwas

Genes (12):
- DHFR (dihydrofolate reductase)
- FAM110B (family with sequence similarity 110 member B)
- HLA-A (major histocompatibility complex, class I, A)
- HLA-B (major histocompatibility complex, class I, B)
- HLA-C (major histocompatibility complex, class I, C)
- HLA-DQA1 (major histocompatibility complex, class II, DQ alpha 1)
- HLA-DQB1 (major histocompatibility complex, class II, DQ beta 1)
- HLA-DRB1 (major histocompatibility complex, class II, DR beta 1)
- IFNA21 (interferon alpha 21)
- LRRC32 (leucine rich repeat containing 32)
- TMC7 (transmembrane channel like 7)
- TNXB (tenascin XB)
